Liddle syndrome
Homo sapiens, GenCC gene-disease validity submissions

Identifier: MONDO:0008323

Genes (3):
- SCNN1A (sodium channel epithelial 1 subunit alpha): supportive (autosomal dominant, Orphanet) PMID:28710092
- SCNN1B (sodium channel epithelial 1 subunit beta): supportive (autosomal dominant, Orphanet)
- SCNN1G (sodium channel epithelial 1 subunit gamma): definitive (autosomal dominant, ClinGen) PMID:7550319 PMID:7777572; supportive (autosomal dominant, Orphanet)
